Organism: Homo sapiens
Source: Harmonizome dataset GlyGen Glycosylated Proteins
Set type: glycan
Association: protein-ligand (chemical) associations curated from protein association studies
Measurement: association by literature curation

Genes (49):
- ACE (angiotensin I converting enzyme)
- ADAMDEC1 (ADAM like decysin 1)
- ADGRD1 (adhesion G protein-coupled receptor D1)
- ADGRG6 (adhesion G protein-coupled receptor G6)
- ANPEP (alanyl aminopeptidase, membrane)
- APOD (apolipoprotein D)
- APOH (apolipoprotein H)
- ART4 (ADP-ribosyltransferase 4 (inactive) (Dombrock blood group))
- BST2 (bone marrow stromal cell antigen 2)
- C1RL (complement C1r subcomponent like)
- CACNA2D1 (calcium voltage-gated channel auxiliary subunit alpha2delta 1)
- CD109 (CD109 molecule)
- CD163 (CD163 molecule)
- CNTN1 (contactin 1)
- CP (ceruloplasmin)
- CPB2 (carboxypeptidase B2)
- CTSD (cathepsin D)
- DPP4 (dipeptidyl peptidase 4)
- F12 (coagulation factor XII)
- F8 (coagulation factor VIII)
- GPLD1 (glycosylphosphatidylinositol specific phospholipase D1)
- HEG1 (heart development protein with EGF like domains 1)
- HOXB3 (homeobox B3)
- IGHM (immunoglobulin heavy constant mu)
- JCHAIN (joining chain of multimeric IgA and IgM)
- KNG1 (kininogen 1)
- KRT9 (keratin 9)
- LAMP2 (lysosome associated membrane protein 2)
- LEPR (leptin receptor)
- LGALS3BP (galectin 3 binding protein)
- MARCO (macrophage receptor with collagenous structure)
- MEGF8 (multiple EGF like domains 8)
- MERTK (MER proto-oncogene, tyrosine kinase)
- MGAM (maltase-glucoamylase)
- MMRN1 (multimerin 1)
- MRC1 (mannose receptor C-type 1)
- NAGLU (N-acetyl-alpha-glucosaminidase)
- NAV2 (neuron navigator 2)
- OLFM2 (olfactomedin 2)
- PTPRK (protein tyrosine phosphatase receptor type K)
- PXDN (peroxidasin)
- RELN (reelin)
- SEMA4B (semaphorin 4B)
- SEMA7A (semaphorin 7A (JohnMiltonHagen blood group))
- SERPING1 (serpin family G member 1)
- SIGLEC14 (sialic acid binding Ig like lectin 14)
- SVEP1 (sushi, von Willebrand factor type A, EGF and pentraxin domain containing 1)
- TXNDC15 (thioredoxin domain containing 15)
- VNN1 (vanin 1)

Set: G10019LZ
Link: https://glygen.org/glycan/G10019LZ
